Structure: brachialis
Species: Mus musculus
Database: Alliance of Genome Resources curated wild-type expression
Identifier: EMAPA:19109
Parent terms: is a upper arm muscle
Aspect: anatomical structure

Genes expressed here (2):
- Tmem14c (transmembrane protein 14C): (TS23, RNA in situ) PMID:21267068
- Pygm (muscle glycogen phosphorylase): (TS23, RNA in situ) PMID:21267068
